GO term: eukaryotic initiation factor 4E binding
Species: Caenorhabditis elegans
Database: Gene Ontology annotations
Description: Binding to eukaryotic initiation factor 4E, a polypeptide factor involved in the initiation of ribosome-mediated translation.
Identifier: GO:0008190
Synonyms: eIF4E binding
Parent terms: is a translation initiation factor binding
Aspect: molecular function
Evidence codes: IBA biological aspect of ancestor; IEA electronic annotation

Genes annotated directly (1):
- mxt-1 (Eukaryotic translation initiation factor 4E-binding protein Mextli homolog): enables, IEA; IBA
